# cell cycle comprising mitosis without cytokinesis

Organism: Danio rerio
Source: Gene Ontology annotations
Aspect: biological process
Evidence codes: ISS sequence or structural similarity

A mitotic cell cycle in which mitosis is completed but cytokinesis does not occur, resulting in a cell containing multiple nuclei each with a chromosomal complement of the original ploidy (usually 2N).

Genes annotated directly (1):
- e2f8 (E2F transcription factor 8): involved in, ISS

Identifier: GO:0033301
Parent terms: is a mitotic cell cycle
